Organism: Saccharomyces cerevisiae S288C
Source: Saccharomyces Genome Database phenotype annotations

Genes whose perturbation gives this phenotype (7):
- RAD1 (ssDNA endodeoxyribonuclease RAD1): reduction of function, classical genetics PMID:3312952
- RAD2 (ssDNA endodeoxyribonuclease RAD2): reduction of function, classical genetics PMID:3312952
- RAD50 (MRX complex DNA-binding subunit): reduction of function, classical genetics PMID:3312952
- RAD53 (serine/threonine/tyrosine protein kinase RAD53): reduction of function, classical genetics PMID:3312952
- RAD54 (DNA-dependent ATPase RAD54): reduction of function, classical genetics PMID:3312952
- RAD6 (E2 ubiquitin-conjugating protein RAD6): reduction of function, classical genetics PMID:3312952
- RAD9 (chromatin-binding protein RAD9): reduction of function, classical genetics PMID:3312952

Phenotype: resistance to chemicals: decreased (diethyl sulfate)
Parent terms: is a resistance to chemicals: decreased
